gga-miR-12239-5p
Gallus gallus, miRDB v6.0

Method: targets predicted by MirTarget, scored from 50 to 100; a score above 80 is most likely real

Predicted targets, score 80 to 90 (52):
ARID4B ATCAY AZIN1 CCDC39 CHCT1 COG1 CRIP1 EIF4G2 ELFN1 FAM210A FAM222B FAM83A FKBP14 GAS2 GPAT3 GPD2 GRAP2 GUCY1A2 IGSF6 IL20RA KCNT2 LCLAT1 LOC101750509 LOC107053361 MAPK8
MED31 MMADHC MTR NRK NUP50 PANK4 PFKP PLA2G4EL2 PPM1H PRIM2 QTRT2 RABEP1 RASGRF2 RBPMS2 RNF138 RORA SHISA1 SMG7 SNX1 SSR1 STIL TAPBPL THEMIS TRIM67 UBXN7
WDFY3 WWTR1

Predicted targets, score 90 to 100 (17):
ADAM23 BRD10 BRI3BP CCDC85A CNTN4 CTSZ GRIA4 ISY1 KIAA1328 NBN PM20D1 PPP2CB RCAN3 RNF14 SLC8A3 SNX10 TRAF3

Transcript models since retired from RefSeq, score 80 or more (47):
XM_003641125 XM_004935478 XM_004937558 XM_004937732 XM_004948741 XM_004950239 XM_015275878 XM_015275879 XM_015275881 XM_015275883 XM_015275884 XM_015275886 XM_015275891 XM_015277301 XM_015280187 XM_015280234 XM_015280235 XM_015280321 XM_015281443 XM_015282602 XM_015282604 XM_015282606 XM_015282763 XM_015283153 XM_015283154
XM_015283156 XM_015284110 XM_015284111 XM_015284113 XM_015285631 XM_015285640 XM_015286176 XM_015286177 XM_015286178 XM_015287818 XM_015287823 XM_015288439 XM_015289621 XM_015289630 XM_015289636 XM_015294032 XM_015295758 XM_015295759 XM_015295760 XM_015297488 XM_015297491 XM_015299835
